Organism: Homo sapiens
Source: Human Phenotype Ontology gene annotations

Genes with this phenotype in their diseases (11):
- ARL6IP6 (ARF like GTPase 6 interacting protein 6): Cutis marmorata telangiectatica congenita (ORPHA:1556, occasional)
- CAMK2A (calcium/calmodulin dependent protein kinase II alpha): intellectual developmental disorder, autosomal dominant 53 (OMIM:617798, 1/14)
- FOCAD (focadhesin): liver disease, severe congenital (OMIM:619991, 1/14)
- GNA11 (G protein subunit alpha 11): Cutis marmorata telangiectatica congenita (ORPHA:1556, occasional)
- HEXB (hexosaminidase subunit beta): Sandhoff disease, infantile form (ORPHA:309155, occasional)
- HRAS (HRas proto-oncogene, GTPase): Phakomatosis pigmentokeratotica (ORPHA:2874, very rare)
- PDE11A (phosphodiesterase 11A): Carney complex (ORPHA:1359, frequent)
- PRKAR1A (protein kinase cAMP-dependent type I regulatory subunit alpha): Carney complex (ORPHA:1359, frequent)
- PUS3 (pseudouridine synthase 3): Severe growth deficiency-strabismus-extensive dermal melanocytosis-intellectual disability syndrome (ORPHA:488627, occasional)
- TASP1 (taspase 1): Suleiman-El-Hattab syndrome (OMIM:618950, 1/4)
- TYRP1 (tyrosinase related protein 1): Oculocutaneous albinism type 3 (ORPHA:79433, occasional)

Phenotype: Blue nevus
A solitary, bluish, smooth surfaced macule, papule or plaque that is generally round or oval in shape. The histopathology of blue nevi varies by subtype, but general characteristics include a vertical wedge or bulbous shaped proliferation of spindle cells, dendritic melanocytes, and melanophages into a sclerotic dermis or subcutis.
Identifier: HP:0100814
Parent terms: is a Nevus
